Set: ganglia
Species: Homo sapiens
Database: Harmonizome dataset GeneRIF Biological Term Annotations
Set type: biological term
Association: gene-biological term associations from literature-supported statements describing functions of genes
Measurement: association by literature curation

Genes (82):
- ADCYAP1R1 (ADCYAP receptor type I)
- BAX (BCL2 associated X, apoptosis regulator)
- BCL2 (BCL2 apoptosis regulator)
- BSCL2 (BSCL2 lipid droplet biogenesis associated, seipin)
- C9orf72 (C9orf72-SMCR8 complex subunit)
- CACNG2 (calcium voltage-gated channel auxiliary subunit gamma 2)
- CACNG3 (calcium voltage-gated channel auxiliary subunit gamma 3)
- CACNG4 (calcium voltage-gated channel auxiliary subunit gamma 4)
- CALCA (calcitonin related polypeptide alpha)
- CASP3 (caspase 3)
- CCL2 (C-C motif chemokine ligand 2)
- CFTR (CF transmembrane conductance regulator)
- CHRNA3 (cholinergic receptor nicotinic alpha 3 subunit)
- CNR1 (cannabinoid receptor 1)
- CXCL12 (C-X-C motif chemokine ligand 12)
- CYP17A1 (cytochrome P450 family 17 subfamily A member 1)
- DDC (dopa decarboxylase)
- DRD2 (dopamine receptor D2)
- EIF4G1 (eukaryotic translation initiation factor 4 gamma 1)
- FMR1 (fragile X messenger ribonucleoprotein 1)
- FOSB (FosB proto-oncogene, AP-1 transcription factor subunit)
- FOXD3 (forkhead box D3)
- FOXP2 (forkhead box P2)
- FTL (ferritin light chain)
- FXN (frataxin)
- GABBR1 (gamma-aminobutyric acid type B receptor subunit 1)
- GABBR2 (gamma-aminobutyric acid type B receptor subunit 2)
- GFRA1 (GDNF family receptor alpha 1)
- GFRA2 (GDNF family receptor alpha 2)
- IFNA1 (interferon alpha 1)
- IFNG (interferon gamma)
- IL11 (interleukin 11)
- IL23A (interleukin 23 subunit alpha)
- IL31RA (interleukin 31 receptor A)
- IL6 (interleukin 6)
- ITGB8 (integrin subunit beta 8)
- KIT (KIT proto-oncogene, receptor tyrosine kinase)
- LRRK2 (leucine rich repeat kinase 2)
- MAFA (MAF bZIP transcription factor A)
- MIA2 (MIA SH3 domain ER export factor 2)
- MT-ND3 (mitochondrially encoded NADH dehydrogenase 3)
- MYCN (MYCN proto-oncogene, bHLH transcription factor)
- NAMPT (nicotinamide phosphoribosyltransferase)
- NGF (nerve growth factor)
- NKX2-1 (NK2 homeobox 1)
- NPPA (natriuretic peptide A)
- NPY1R (neuropeptide Y receptor Y1)
- NPY2R (neuropeptide Y receptor Y2)
- NRG1 (neuregulin 1)
- NRTN (neurturin)
- NUP62 (nucleoporin 62)
- OPHN1 (oligophrenin 1)
- OPRL1 (opioid related nociceptin receptor 1)
- OXT (oxytocin/neurophysin I prepropeptide)
- PANK2 (pantothenate kinase 2)
- PANX1 (pannexin 1)
- PCDH17 (protocadherin 17)
- PDGFRB (platelet derived growth factor receptor beta)
- PHOX2B (paired like homeobox 2B)
- PINK1 (PTEN induced kinase 1)
- PRRT2 (proline rich transmembrane protein 2)
- RET (ret proto-oncogene)
- RGS4 (regulator of G protein signaling 4)
- SCN9A (sodium voltage-gated channel alpha subunit 9)
- SLC19A3 (solute carrier family 19 member 3)
- SLC20A2 (solute carrier family 20 member 2)
- SLC6A3 (solute carrier family 6 member 3)
- SNCA (synuclein alpha)
- SOD2 (superoxide dismutase 2)
- SUCLG1 (succinate-CoA ligase GDP/ADP-forming subunit alpha)
- TAC1 (tachykinin precursor 1)
- TARDBP (TAR DNA binding protein)
- TH (tyrosine hydroxylase)
- THAP1 (THAP domain containing 1)
- TOR1A (torsin family 1 member A)
- TREM2 (triggering receptor expressed on myeloid cells 2)
- TRPM6 (transient receptor potential cation channel subfamily M member 6)
- TTR (transthyretin)
- TUBB2B (tubulin beta 2B class IIb)
- TUBB4A (tubulin beta 4A class IVa)
- VIPR1 (vasoactive intestinal peptide receptor 1)
- ZEB2 (zinc finger E-box binding homeobox 2)
